regulation of cation channel activity (GO:2001257)
Caenorhabditis elegans, WormEnrichr library GO Biological Process 2018

Set type: genes annotated to a Gene Ontology biological process

Genes (9):
ccb-1, ccb-2, nsy-4, inx-19, stg-2, usp-46, rab-6.2, stg-1, cni-1
